Set: HEL
Species: Homo sapiens
Database: Harmonizome dataset CCLE Cell Line Gene Mutation Profiles
Description: Human erythroleukemia, established from the peripheral blood of a 30-year-old man with erythroleukemia (AML M6) in relapse (after treatment for Hodgkin's disease) in 1980; cells were described to be capable of spontaneous and induced globin synthesis. (BRENDA Tissue and Enzyme Source Ontology, BTO_0000565)
Set type: cell line
Association: gene-cell line associations by mutation of gene in cell line
Measurement: gene mutation by hybrid capture sequencing

Genes (82):
- AAK1 (AP2 associated kinase 1)
- ADAM28 (ADAM metallopeptidase domain 28)
- ADGRG4 (adhesion G protein-coupled receptor G4)
- AKAP9 (A-kinase anchoring protein 9)
- ALPK1 (alpha kinase 1)
- ALPK2 (alpha kinase 2)
- AMZ2 (archaelysin family metallopeptidase 2)
- APC (APC regulator of Wnt signaling pathway)
- ARHGEF12 (Rho guanine nucleotide exchange factor 12)
- ASPH (aspartate beta-hydroxylase)
- BCR (BCR activator of RhoGEF and GTPase)
- BMP4 (bone morphogenetic protein 4)
- CACNB2 (calcium voltage-gated channel auxiliary subunit beta 2)
- CASP9 (caspase 9)
- CCDC170 (coiled-coil domain containing 170)
- CDC42BPA (CDC42 binding protein kinase alpha)
- CDK11B (cyclin dependent kinase 11B)
- CEP43 (centrosomal protein 43)
- CHD1 (chromodomain helicase DNA binding protein 1)
- CHL1 (cell adhesion molecule L1 like)
- CLTCL1 (clathrin heavy chain like 1)
- COQ8A (coenzyme Q8A)
- CTBP2 (C-terminal binding protein 2)
- CYP27B1 (cytochrome P450 family 27 subfamily B member 1)
- DACH1 (dachshund family transcription factor 1)
- DNAH8 (dynein axonemal heavy chain 8)
- EIF4E (eukaryotic translation initiation factor 4E)
- EP300 (EP300 lysine acetyltransferase)
- EPHA6 (EPH receptor A6)
- ETV1 (ETS variant transcription factor 1)
- FGFR3 (fibroblast growth factor receptor 3)
- FLI1 (Fli-1 proto-oncogene, ETS transcription factor)
- FN1 (fibronectin 1)
- GATA2 (GATA binding protein 2)
- GRIA3 (glutamate ionotropic receptor AMPA type subunit 3)
- GUCY2C (guanylate cyclase 2C)
- ILK (integrin linked kinase)
- ITPR2 (inositol 1,4,5-trisphosphate receptor type 2)
- JAK2 (Janus kinase 2)
- KAT6B (lysine acetyltransferase 6B)
- KLK3 (kallikrein related peptidase 3)
- KMT2C (lysine methyltransferase 2C)
- LRP2 (LDL receptor related protein 2)
- MAML2 (mastermind like transcriptional coactivator 2)
- MAML3 (mastermind like transcriptional coactivator 3)
- MAP2K1 (mitogen-activated protein kinase kinase 1)
- MAP3K7 (mitogen-activated protein kinase kinase kinase 7)
- MAPKBP1 (mitogen-activated protein kinase binding protein 1)
- MCM3AP (minichromosome maintenance complex component 3 associated protein)
- MSH3 (mutS homolog 3)
- MUSK (muscle associated receptor tyrosine kinase)
- NCAM1 (neural cell adhesion molecule 1)
- NCOA3 (nuclear receptor coactivator 3)
- NEK3 (NIMA related kinase 3)
- NPAP1 (nuclear pore associated protein 1)
- NR1H2 (nuclear receptor subfamily 1 group H member 2)
- PASK (PAS domain containing serine/threonine kinase)
- PAX3 (paired box 3)
- PCM1 (pericentriolar material 1)
- PHF3 (PHD finger protein 3)
- PPP3R1 (protein phosphatase 3 regulatory subunit B, alpha)
- PRKCE (protein kinase C epsilon)
- PRKD3 (protein kinase D3)
- PRKDC (protein kinase, DNA-activated, catalytic subunit)
- RECQL4 (RecQ like helicase 4)
- RNASEL (ribonuclease L)
- RPS6KL1 (ribosomal protein S6 kinase like 1)
- SET (SET nuclear proto-oncogene)
- STAT1 (signal transducer and activator of transcription 1)
- STK25 (serine/threonine kinase 25)
- STK31 (serine/threonine kinase 31)
- TEC (tec protein tyrosine kinase)
- TMEM123 (transmembrane protein 123)
- TNKS2 (tankyrase 2)
- TNRC6B (trinucleotide repeat containing adaptor 6B)
- TP53 (tumor protein p53)
- TP63 (tumor protein p63)
- TRPS1 (transcriptional repressor GATA binding 1)
- TTN (titin)
- VEGFC (vascular endothelial growth factor C)
- VPS13B (vacuolar protein sorting 13 homolog B)
- ZFYVE9 (zinc finger FYVE-type containing 9)
